# lag

Organism: Homo sapiens
Source: Harmonizome dataset GeneRIF Biological Term Annotations
Set type: biological term
Association: gene-biological term associations from literature-supported statements describing functions of genes
Measurement: association by literature curation

Genes (18):
- APP (amyloid beta precursor protein)
- B2M (beta-2-microglobulin)
- CD4 (CD4 molecule)
- COL4A5 (collagen type IV alpha 5 chain)
- DRD2 (dopamine receptor D2)
- FGA (fibrinogen alpha chain)
- GCG (glucagon)
- HSPB1 (heat shock protein family B (small) member 1)
- IAPP (islet amyloid polypeptide)
- MCOLN1 (mucolipin TRP cation channel 1)
- ORM1 (orosomucoid 1)
- PON1 (paraoxonase 1)
- SAA1 (serum amyloid A1)
- SAA2 (serum amyloid A2)
- SERPINA1 (serpin family A member 1)
- SNCA (synuclein alpha)
- TYK2 (tyrosine kinase 2)
- UGDH (UDP-glucose 6-dehydrogenase)
